Organism: Danio rerio
Source: Gene Ontology annotations
Aspect: biological process
Evidence codes: IBA biological aspect of ancestor; IEA electronic annotation; IMP mutant phenotype; ISS sequence or structural similarity

Genes annotated directly (2):
- aasdh (aminoadipate-semialdehyde dehydrogenase): involved in, ISS
- slc7a3a (solute carrier family 7 member 3a): acts upstream of or within, IMP PMID:25130427

Genes annotated directly: involved in, IEA (12):
- acoxl (acyl-CoA oxidase like)
- pm20d1.2 (peptidase M20 domain containing 1, tandem duplicate 2)
- peds1a (plasmanylethanolamine desaturase 1a)
- acot11a (acyl-CoA thioesterase 11a)
- ehhadh (enoyl-CoA hydratase and 3-hydroxyacyl CoA dehydrogenase)
- acsl2 (acyl-CoA synthetase long chain family member 2)
- acot11b (acyl-CoA thioesterase 11b)
- acsl5 (acyl-CoA synthetase long chain family member 5)
- acadsb (acyl-CoA dehydrogenase short/branched chain)
- acsl6 (acyl-CoA synthetase long chain family member 6)
- acox3 (acyl-CoA oxidase 3, pristanoyl)
- pm20d1.1 (peptidase M20 domain containing 1, tandem duplicate 1)

Genes annotated directly: involved in, IBA (12):
- acot18 (acyl-CoA thioesterase 18)
- acbd5a (acyl-CoA binding domain containing 5a)
- cpt1b (carnitine palmitoyltransferase 1B (muscle))
- mecr (mitochondrial trans-2-enoyl-CoA reductase)
- acsf2 (acyl-CoA synthetase family member 2)
- acot21 (acyl-CoA thioesterase 21)
- decr2 (2,4-dienoyl CoA reductase 2, peroxisomal)
- acbd5b (acyl-CoA binding domain containing 5b)
- acot20 (acyl-CoA thioesterase 20)
- acot17 (acyl-CoA thioesterase 17)
- cpt1aa (carnitine palmitoyltransferase 1Aa (liver))
- acot22 (acyl-CoA thioesterase 22)

Further genes annotated to more specific terms (78):
abcd1 abcd2 abcd4 abhd2a abhd2b acaca acacb acadm acat1 aclyb acot7 acsbg1 acsbg2 acsf3 acsl3a acsl3b acsl4b adtrp aldh5a1 alox5a asah2 auh c1qtnf9 cbr4 cpt1ab
cpt2 daglb decr1 echdc1 echs1 eci1 elovl1b elovl2 elovl6 elovl7a elovl8b ephx5 fads2 fasn fasn2 gpx4a gpx4b hacd1 hacd2 hacd3 hacd4 hacl2 hsd17b12a hsd17b12b lias
lpin1b lpin2 lpl2a lplb mcat ndufab1b olah oxsm phyh pks1 pnpla8 prxl2b ptges ptgis ptgr2 ptgs1 scd scdb selenol si:ch211-256m1.8 si:dkey-17e16.9 si:dkey-238o13.4 slc27a6 slco2b1 tecrb
tecrl2a zgc:152891 zgc:158482

GO term: fatty acid metabolic process
The chemical reactions and pathways involving fatty acids, aliphatic monocarboxylic acids liberated from naturally occurring fats and oils by hydrolysis.
Identifier: GO:0006631
Synonyms: fatty acid metabolism
Parent terms: is a lipid metabolic process; is a monocarboxylic acid metabolic process
Child terms with annotated genes: very long-chain fatty acid metabolic process (13); long-chain fatty acid metabolic process (20); fatty acid biosynthetic process (41); fatty acid catabolic process (27); lipoate metabolic process (1); lipoxygenase pathway (5); fatty acid oxidation (21); unsaturated fatty acid metabolic process (20); short-chain fatty acid metabolic process (1); medium-chain fatty acid metabolic process (4)
